Organism: Homo sapiens
Source: Enrichr library Rummagene signatures
Set type: gene sets mined from supplementary tables of open-access papers
Resource: https://rummagene.com/

Labelled up (567):
GMFB, PMP22, RNF170, MUC5AC, LXN, CRLF3, PPP1R15B, PSG8, ITFG1, ELMOD2, ATG4A, RNF141, ZFAND2A, VAMP8, ATP10B, MAFF, ANXA2P2, TPRG1L, CRYL1, CYSRT1, ZMIZ1, PRRG1, TRAPPC6B, CLIC5, SDCBP2,
SYNJ2BP, KLF4, PBX1, CHMP4BP1, IRF6, KLF7, LRP10, RAB22A, H3C14, ALG2, PNMA1, PLSCR4, ELF3, ABCC3, TFF1, HBEGF, ABI1, ARHGDIB, GALNT5, ECH1, PPARG, NOL4L, LIMA1, ATP6V1H, KRAS,
SULT1A3, MTM1, B2M, H3C2, FABP1, PSEN1, EFCAB14, RAB4B, SPRED1, RSPRY1, TMEM125, SLC25A20, CASP7, BAIAP2L1, ULBP3, PLAC8, RND3, FBXO8, PDLIM5, STX19, RGS2, CYSTM1, ALDH1L1, MPZL3, XPNPEP1,
BCL10, GOLT1A, TOB1, ACTR10, STING1, PSG1, RAP1GAP, NEU1, FAM114A2, PPP2CB, TNFRSF12A, ADSS1, RHOB, EREG, LAMB2, PAFAH2, PAPSS2, KLF6, SEC23B, NDEL1, CPEB2, CALCOCO2, CHMP4B, STXBP2, RHOC,
IRS1, EFNB2, SLC35A2, BHLHE41, GRN, HPGD, EXT1, NAT2, ERLEC1, SERP1, CLDN4, PLAUR, SPSB2, ZNF274, ITSN1, GMPPA, TMEM135, FZD5, HMGCS2, BHLHE40, GOLPH3L, PLXNA2, AKR1B15, NRAS, C1RL,
SCP2, LPAR5, STBD1, FUT2, NHERF1, FUT2BP, STAP2, MLF1, CPEB3, DPP4, KDELR3, ANXA4, SLC41A2, DHRS7, TMEM139, XBP1, KLF5, VILL, RFX5, GSN, MACIR, SKAP2, S100A4, GBP2, EML2,
ANXA3, ATOSA, CLIC1, CDA, KRCC1, HNF4A, KIF13B, MID1IP1, SMIM14, DHRS3, ORMDL2, TVP23C, PDCD4, PRKAR1A, CMBL, KLF9, SNX3, OAS1, SLC44A4, KLF2, SLC25A43, ULBP2, HIGD1A, KIFAP3, MOB3B,
ATP8B1, EPB41L1, SEC24A, OPN3, CHPF2, CAPG, SLC50A1, FNDC3B, GALE, HMGCL, CEBPD, MALL, PRMT2, TRNP1, BPNT1, TRIM15, ARPC5, PLPP6, CEACAM6, GLRX, PSG4, MYO7B, ANKRA2, YIPF5, AGFG1,
RAB27B, CEACAM7, ATL1, TSPAN1, BCAR3, MSMO1, SLC7A7, APPL2, TMEM41B, DDX60, AQP3, TVP23C-CDRT4, TRIM31, TRIOBP, SLC67A1, YPEL5, CHMP5, OSBPL9, RTL8A, KLK10, PPP1R15A, IDH1, S100A13, NRN1, SLC35F5,
POLD4, TJP2, SLC17A5, KLHL9, TP53INP2, SH3GLB1, PTPRR, CHMP2A, GAREM1, FOXQ1, PRR15L, JUP, SPIDR, SQOR, SERINC1, SLC35D2, RNF128, BDH2, SEC22B, EPAS1, COPG1, SLC9D1, PXN, CCNYL2, CCNYL1,
SLC33A1, CORO1B, ATP6V1A, IL33, CHMP2B, TMEM45B, RHOF, ACSF2, MVP, DHRS1, PDZD11, TJP3, GGT6, ACP2, H3C15, SULT1A4, CDC50A, PSG7, COPA, CTNNA1, TNNC1, QPRT, LGALSL, FAM114A1, PIGR,
LAMB3, RTCA, CREB3, NQO1, PALLD, UGCG, COQ10B, RBM47, ARL14, PLS3, TSPAN3, GOLGA5, HLA-DMA, PSG3, ETNK1, PKIB, BCL3, UBL3, TFG, SH3BGRL, MINDY3, CTH, SULT1C2, CAVIN3, ACSL1,
EZR, HADHB, ZFP36, MXI1, MLPH, RRAS, ULBP1, IFI35, CEACAM1, CRIP1, NCOA4, CAPN2, RAB25, LIPA, UST, LRRC1, B4GALT1, NR3C2, ITGB6, TVP23B, PPIC, IL1RN, COG6, ZBTB7C, S100A10,
GJB1, CAMK2N1, FRMD3, CAMK2D, SELENOM, TP53INP1, TRIB1, GULP1, SRI, WIPI1, EHD1, SHROOM3, PSG6, WDR13, CRIM1, RAB2A, B3GALT4, HERPUD1, EDEM1, LAMA3, GBP1, PLPP5, TGFA, CAPN5, EMP1,
YIPF3, GDF15, ASL, TNS3, RSU1, CD151, EEIG1, ALDH3B1, TMBIM1, ACBD4, GBP3, GLYCTK, TTC39A, SLPI, BBS12, GFPT1, GCC2, ETHE1, PTPRF, RILP, STX12, HES1, SGMS2, AKR1C1, RHBDF1,
NAT1, EGR1, PDZK1IP1, RTL8C, KRT19, ZZEF1, RELCH, SLC45A4, TSG101, MFSD1, SNX9, PLPP1, RNFT1, AGR3, CA12, PDCD6IP, KLHL28, IRF9, CD24, AGR2, ATP9B, CCNDBP1, TCF7L2, CSNK1D, TAX1BP3,
LGALS4, RBKS, VWA5A, NCEH1, TST, IFIT1, STAM2, VCL, PPP2R5B, EDEM3, GSKIP, NEDD4L, SULT1A1, TRIP4, CASP1, JUNB, DUSP5, TRIM38, TCTA, ACAT1, IL1R2, DGKQ, KRT20, MGLL, SEC31A,
DHRS9, ALAS1, CD63, TDRD7, MGAT2, RRAGA, TMC4, KLF3, MICAL1, INPP1, COPB1, CAT, SQSTM1, SPPL2A, CEACAM5, ORAI3, SSH3, S100A6, ANXA2, ABCC10, FLNB, MYOF, CBLC, SEC24D, MGST3,
CCNG2, S100A16, MICAL2, DNAJB4, DYNC1I2, LGALS1, CLIC3, KCTD10, CITED2, FLRT3, AHNAK, TMEM59, S100A2, ASPH, LDHD, TSPAN4, REG4, TRAM1, XK, CYTH2, AKR1B10, LMNA, CD164, ARF4, STYK1,
AKR1C4, FBLIM1, TCEAL8, OSBPL7, COPB2, H3C13, ARFGAP3, PSG9, EPB41L4B, CDKN2B, CEBPA, ABAT, INAVA, SH3KBP1, CAP1, HADHA, FOSL2, ARL6IP5, KIAA1217, IFIT3, CYP3A5, SPINK4, OASL, ZNF575, PARP9,
TFF3, FXYD3, HYAL1, SLC35C1, SELENOK, TUBAL3, DTX3L, TM4SF4, HAPSTR1, DUSP4, MUC2, CTTN, F2RL1, NECTIN2, SPG11, PYCARD, TPD52, IQGAP1, GJB5, GCNT3, AKR1C3, UNC13B, ARCN1, AKR1C2, LBH,
RABAC1, PNRC1, PLS1, CCNYL3, HSPA5, S100A14, LAMTOR3, FAM241A, ACTN4, DNAJB9, SULT1A2, ACOX1, PRRC1, RAB18, CHMP1B, S100A11, GPRC5A, YPEL2, LATS2, NT5E, RAB30, LPP, MXD1, PAG1, SELENOS,
TPP1, FAM13A, CTNND1, PTK6, RTL8B, ARMCX3, IGF2BP3, SEC23A, DDA1, IFIT1B, MACROH2A1, GABARAPL2, ADGRG6, CDKN2A, DUSP8, KDM5B, CES2

Set: PMC2994895-pone.0015092.s001.xls-GENE LIST-both Up Genes
Study: PMC2994895
